Relations of Homo sapiens DNAJC28 in curated interaction databases, through Pathway Commons

DNAJC28 interacts with ACAD9 (BioGRID) [PMID 33957083]; AFG3L2 (BioGRID) [PMID 33957083]; AHNAK (IntAct/BioGRID) [PMID 30021884]; ANKRD52 (BioGRID) [PMID 33957083]; ATP5F1B (IntAct/BioGRID) [PMID 28514442, 33961781]; ATP5F1D (BioGRID) [PMID 33957083]; ATP5ME (BioGRID) [PMID 33961781]; ATP5PB (IntAct/BioGRID) [PMID 26186194, 28514442, 33961781]; ATP5PD (BioGRID) [PMID 33957083]; ATP5PF (BioGRID) [PMID 33961781]; ATP5PO (BioGRID) [PMID 33957083]; COX4I1 (BioGRID) [PMID 33957083]; CTNNB1 (BIND) [PMID 15304487]; DAP3 (BioGRID) [PMID 33957083]; DCAF5 (BioGRID) [PMID 33957083]; DCAF8 (BioGRID) [PMID 33957083]; DDB1 (BioGRID) [PMID 33957083]; DENND4A (BIND) [PMID 14980218]; DHX30 (BioGRID) [PMID 33957083]; DLAT (BioGRID) [PMID 33957083]; DLST (BioGRID) [PMID 33957083]; E2F4 (BIND) [PMID 15525513, 15782160]; ECHS1 (BioGRID) [PMID 33957083]; ERAL1 (BioGRID) [PMID 33957083]; ESR1 (BIND) [PMID 15304487, 15345050, 16009131].
DNAJC28 interacts with FOXA1 (BIND) [PMID 16009131]; GRSF1 (BioGRID) [PMID 33957083]; H3-4 (BIND) [PMID 15680324]; H4C1 (BIND) [PMID 15345777]; H4C11 (BIND) [PMID 15345777]; H4C12 (BIND) [PMID 15345777]; H4C13 (BIND) [PMID 15345777]; H4C14 (BIND) [PMID 15345777]; H4C15 (BIND) [PMID 15345777]; H4C16 (BIND) [PMID 15345777]; H4C2 (BIND) [PMID 15345777]; H4C3 (BIND) [PMID 15345777]; H4C4 (BIND) [PMID 15345777]; H4C5 (BIND) [PMID 15345777]; H4C6 (BIND) [PMID 15345777]; H4C8 (BIND) [PMID 15345777]; H4C9 (BIND) [PMID 15345777]; HEATR6 (BIND) [PMID 16009131]; HECTD3 (BioGRID) [PMID 33957083]; HERC2 (BioGRID) [PMID 33957083]; HNF4A (BIND) [PMID 14988562]; IARS2 (BioGRID) [PMID 33957083]; LETM1 (BioGRID) [PMID 33957083]; LRPPRC (BioGRID) [PMID 33957083]; LRRC46 (IntAct/BioGRID) [PMID 26186194, 28514442, 33961781].
DNAJC28 interacts with MAPK6 (IntAct/BioGRID) [PMID 21900206]; MED1 (BIND) [PMID 15989967]; MED11 (BIND) [PMID 15989967]; MED19 (BIND) [PMID 15989967]; MED21 (BIND) [PMID 15989967]; MED25 (BIND) [PMID 15989967]; MRPL13 (BioGRID) [PMID 33957083]; MRPL22 (BioGRID) [PMID 33957083]; MRPL37 (BioGRID) [PMID 33957083]; MRPL4 (BioGRID) [PMID 33957083]; MRPL40 (BioGRID) [PMID 33957083]; MRPL44 (BioGRID) [PMID 33957083]; MRPL48 (BioGRID) [PMID 33957083]; MRPL50 (BioGRID) [PMID 33957083]; MRPL58 (BioGRID) [PMID 33957083]; MRPS18B (BioGRID) [PMID 33957083]; MRPS2 (BioGRID) [PMID 33957083]; MRPS22 (BioGRID) [PMID 33957083]; MRPS23 (BioGRID) [PMID 33957083]; MRPS24 (BioGRID) [PMID 33957083]; MRPS26 (BioGRID) [PMID 33957083]; MRPS27 (BioGRID) [PMID 33957083]; MRPS31 (BioGRID) [PMID 33957083]; MRPS34 (BioGRID) [PMID 33957083]; MRPS35 (BioGRID) [PMID 33957083].
DNAJC28 interacts with MRPS7 (BioGRID) [PMID 33957083]; MRPS9 (BioGRID) [PMID 33957083]; MTHFD1L (BioGRID) [PMID 33957083]; MTIF2 (BioGRID) [PMID 33957083]; MTRF1 (BioGRID) [PMID 32877691]; NDUFA12 (BioGRID) [PMID 33957083]; NDUFA2 (BioGRID) [PMID 33957083]; NDUFA5 (BioGRID) [PMID 33957083]; NDUFA9 (BioGRID) [PMID 33957083]; NDUFAF2 (BioGRID) [PMID 33957083]; NDUFAF3 (BioGRID) [PMID 33957083]; NDUFAF4 (BioGRID) [PMID 33957083]; NDUFS1 (BioGRID) [PMID 33957083]; NDUFS2 (BioGRID) [PMID 33957083]; NDUFS3 (BioGRID) [PMID 33957083]; NDUFS6 (BioGRID) [PMID 33957083]; NDUFS7 (BioGRID) [PMID 33957083]; NDUFS8 (BioGRID) [PMID 33957083]; NDUFV1 (BioGRID) [PMID 33957083]; NDUFV2 (BioGRID) [PMID 33957083]; NDUFV3 (BioGRID) [PMID 33957083]; NOC2L (BioGRID) [PMID 33957083]; OXA1L (BioGRID) [PMID 33957083]; PADI4 (BIND) [PMID 15345777]; PAM16 (BioGRID) [PMID 33957083].
DNAJC28 interacts with PHB1 (BioGRID) [PMID 33957083]; PHB2 (BioGRID) [PMID 33957083]; POLR2A (BIND) [PMID 15899964, 16009131]; PRKAR1A (BioGRID) [PMID 33957083]; PTCD1 (BioGRID) [PMID 33957083]; PTCD3 (BioGRID) [PMID 33957083]; PTPMT1 (BioGRID) [PMID 33957083]; PYCARD (IntAct/BioGRID) [PMID 24407287]; PYCR2 (BioGRID) [PMID 33957083]; RBL2 (BIND) [PMID 15525513]; RCN2 (BioGRID) [PMID 33957083]; RPL18 (BioGRID) [PMID 33957083]; RPL4 (BioGRID) [PMID 33957083]; RPL6 (BioGRID) [PMID 33957083]; RPL7A (BioGRID) [PMID 33957083]; SCO1 (BioGRID) [PMID 33957083]; SHMT2 (BioGRID) [PMID 33957083]; SLC25A40 (BioGRID) [PMID 33957083]; SLC30A9 (BioGRID) [PMID 33957083]; SP1 (BIND) [PMID 14980218]; SRRM2 (BioGRID) [PMID 33957083]; STOML2 (BioGRID) [PMID 33957083]; TACO1 (BioGRID) [PMID 33957083]; TAF1 (BIND) [PMID 15899964]; TIMM44 (BioGRID) [PMID 33957083].
DNAJC28 interacts with TP53 (BIND) [PMID 14980218]; TRMT10C (BioGRID) [PMID 33957083]; UBR5 (BioGRID) [PMID 33957083].